# hsa-miR-345

Organism: Homo sapiens
Source: Harmonizome dataset TargetScan Predicted Conserved microRNA Targets
Set type: microRNA
Association: target gene-microRNA associations predicted using conserved miRNA seed sequences
Measurement: association by computational motif search

microRNA 345. microRNAs (miRNAs) are short (20-24 nt) non-coding RNAs that are involved in post-transcriptional regulation of gene expression in multicellular organisms by affecting both the stability and translation of mRNAs. miRNAs are transcribed by RNA polymerase II as part of capped and polyadenylated primary transcripts (pri-miRNAs) that can be either protein-coding or non-coding. The primary transcript is cleaved by the Drosha ribonuclease III enzyme to produce an approximately 70-nt stem-loop precursor miRNA (pre-miRNA), which is further cleaved by the cytoplasmic Dicer ribonuclease to generate the mature miRNA and antisense miRNA star (miRNA*) products. The mature miRNA is incorporated into a RNA-induced silencing complex (RISC), which recognizes target mRNAs through imperfect base pairing with the miRNA and most commonly results in translational inhibition or destabilization of the target mRNA. The RefSeq represents the predicted microRNA stem-loop. [provided by RefSeq, Sep 2009] (NCBI Entrez Gene Database, 442910)

Genes (171):
SMAD1, CTTNBP2NL, LINC03042, LAT2, RFC1, HSPA12A, ZNF598, GPR3, PPP2R3A, OLFM3, SLC4A5, KMT5B, CDC42EP3, HABP4, ADAMTS4, ZNF689, EPN3, DHCR24, CRTAM, PAX8, CNBP, IL38, SZRD1, GMEB2, C8orf44,
RUNX3, PDE4DIP, SRGAP1, RPA1, IP6K2, FERRY3, BSN, TFE3, USP46, NEK7, SORBS1, FLJ45513, VAPB, PALD1, TOB1, LPAR2, USP15, RBM41, AIDA, LFNG, KMT2C, EPS8, RAB3B, MTDH, CAPN6,
TUB, GALNTL6, NAA50, ELAVL1, USP54, CD5, SLC7A6, PPP2R2A, UHMK1, USP50, KLHDC10, MED8, BUB3, CDIPT, SSBP2, JADE1, RAB3D, C1GALT1, IRF1, RAB39B, PEX19, TMEM106B, RC3H1, PIP4K2C, UBE2D3,
PCP4L1, MON2, MUS81, GRAPL, ADIG, SLC7A14, ADCY6, HNRNPA3, FUT4, GNAI3, HOXA3, RASL10B, EDEM3, INHBB, FZD5, BAZ2A, STIMATE, ZNF135, ZNF236, KITLG, BEND4, FRMD6, PGAP1, STX11, CPD,
AK2, MAN2A2, TBC1D30, RORA, KRI1, DBNL, TMPRSS4, SLC11A2, MAGIX, SAMTOR, LIPH, LIMD2, JPH4, ST6GAL2, GID4, HS2ST1, RBSN, LZTS2, PHIP, CYB561D1, ITPRIPL2, ARSB, ATOSB, RNF222, WAC,
DIP2C, CBLL1, KMT2D, ROBO2, LSM8, KPNA4, BBC3, STEAP3, TRPS1, HYCC2, CLOCK, IPCEF1, BCL9L, CYB5R5, SLF2, SORT1, H1-0, CELF3, TRERF1, ALX4, GABBR2, MMP16, SETBP1, RAPGEF3, EIF5,
TRIM25, GABRA4, SRL, SPRY3, FBXW11, NBL1, MICOS10-NBL1, FBXL20, QKI, FOXP2, TANC2, MTMR3, ILDR2, MCTP2, SEPTIN11, SH3TC2, KCNA6, UBIAD1, IDS, APLN, TLN2

Link: http://www.targetscan.org/cgi-bin/targetscan/vert_70/targetscan.cgi?mirg=hsa-miR-345
